FOXA2
Homo sapiens, Harmonizome dataset JASPAR Predicted Transcription Factor Targets

forkhead box A2. This gene encodes a member of the forkhead class of DNA-binding proteins. These hepatocyte nuclear factors are transcriptional activators for liver-specific genes such as albumin and transthyretin, and they also interact with chromatin. Similar family members in mice have roles in the regulation of metabolism and in the differentiation of the pancreas and liver. This gene has been linked to sporadic cases of maturity-onset diabetes of the young. Transcript variants encoding different isoforms have been identified for this gene. [provided by RefSeq, Oct 2008] (NCBI Entrez Gene Database, 3170)

Link: http://www.ncbi.nlm.nih.gov/gene/3170
Set type: transcription factor
Association: target gene-transcription factor associations predicted using known transcription factor binding site motifs
Measurement: association by computational motif search

Genes (10):
- ATP6V0A2 (ATPase H+ transporting V0 subunit a2)
- CCL28 (C-C motif chemokine ligand 28)
- ENAM (enamelin)
- GAS7 (growth arrest specific 7)
- MYOCD (myocardin)
- PRSS35 (serine protease 35)
- SPTLC1 (serine palmitoyltransferase long chain base subunit 1)
- TIMELESS (timeless circadian regulator)
- TMEM135 (transmembrane protein 135)
- VAMP7 (vesicle associated membrane protein 7)
